Disease: Trismus
Species: Homo sapiens
Database: Rat Genome Database disease ontology annotations
Description: Spasmodic contraction of the masseter muscle resulting in forceful jaw closure. This may be seen with a variety of diseases, including TETANUS, as a complication of radiation therapy, trauma, or in association with neoplastic conditions.
Identifier: DOID:9006588
Synonyms: Lock Jaw; Lockjaw; Masseter Muscle Spasm; Masseter Muscle Spasms; Masseter Spasm; Masseter Spasms
Parent terms: is a Spasm
Child terms with annotated genes: cold-induced sweating syndrome (4); distal arthrogryposis type 7 (4)
Evidence codes: EXP inferred from experiment; IAGP association of genotype and phenotype

Genes annotated directly (3):
- SLC25A42 (solute carrier family 25 member 42): IAGP from ClinVar PMID:25741868
- BCHE (butyrylcholinesterase): EXP from CTD PMID:7378868
- CREBBP (CREB binding lysine acetyltransferase): IAGP from ClinVar PMID:25741868

Further genes annotated to more specific terms (8):
- CRLF1 (cytokine receptor like factor 1)
- FBN2 (fibrillin 2)
- MYHAS (myosin heavy chain gene cluster antisense RNA)
- KLHL7 (kelch like family member 7)
- CLCF1 (cardiotrophin like cytokine factor 1)
- MYH8 (myosin heavy chain 8)
- LOC126862494
- NOD2 (nucleotide binding oligomerization domain containing 2)
